branched-chain-amino-acid transaminase activity (GO:0004084)
Mus musculus, miEAA, GO Annotations indirect mature

microRNAs (3):
- mmu-miR-712-5p
- mmu-miR-125a-3p
- mmu-miR-1936
